Epsilon DNA polymerase complex
Homo sapiens, Enrichr library Jensen COMPARTMENTS

Set type: proteins located in a subcellular compartment
Resource: http://compartments.jensenlab.org/

Genes (101):
ARID1A ASF1A ASH1L ATAD5 ATM ATR ATRIP BAZ1A BDP1 CBX5 CBX8 CDC14A CDC45 CDC6 CDC7 CHD6 CHEK1 CHEK2 CHRAC1 CHTF18 CIAO1 CLSPN DDB1 DR1 DSCC1
DTYMK EP400 ERCC1 ERCC2 ERCC3 ERCC6 EXO1 FEN1 FOXL2 GINS3 GINS4 HSD17B6 HUS1 KIF4A KMT2C KMT2D LIG1 LIG3 MCM10 MCM2 MCM3 MCM6 MCM7 MLL4 MMS19
MRC1 MSH2 MSH3 MSH6 PAEP PAXIP1 PDCD1 PMS1 POLA1 POLA2 POLB POLD1 POLD3 POLE POLE2 POLE3 POLH POLN PPP2R1A PRDM2 PRIM1 RAD17 RAD23B RAD9A RASGRP2
REV3L RFC1 RFC2 RFC3 RFC4 RFC5 RPA1 SAP18 SIL1 SIX1 SMARCA1 SMARCA5 SRCAP TENT4A TIMELESS TIPIN TOP1 TOP2A TOP2B TOP3A TOPBP1 TRRAP TRT-TGT6 WDHD1 XPA
XRCC1
